Transcription factor: CREB3L1 (cAMP responsive element binding protein 3 like 1)
Species: Homo sapiens
Database: ChEA3, Enrichr query co-occurrence library
Content: the 300 genes that most often appear with the factor in gene lists submitted for enrichment analysis

Co-occurring genes (299):
COL1A1, COL5A1, PXDN, THBS1, COL1A2, BHLHE40, COL3A1, EGR1, MMP2, FN1, FBN1, CDKN1A, SPARC, LOXL2, LOX, DDR2, COL6A2, TINAGL1, HOOK2, FOS, TGFBI, COL5A2, NCOA3, COL6A3, LOXL1,
COL6A1, IGFBP5, CCN2, SERPINE1, CCDC80, COL12A1, DLEC1, TAGLN, POSTN, PTP4A3, BGN, TNC, IGFBP4, KLF4, PMEPA1, JUN, CCN1, ACTA2, VCAN, PRSS23, AURKB, TGM2, EMP1, VSIG2, CDH11,
GDF15, IGFBP3, PDGFRB, CD44, NUPR1, CCND1, LGALS1, COL4A1, S100A6, INHBA, MYL9, NDRG1, ATF3, CYP1B1, MRC2, DDIT4, SGK1, THBS2, MMP14, PHLDA1, KDELR3, ANXA1, PCOLCE, LUM, AHNAK,
AXL, NRP1, CLU, OLFML3, MYOF, COL4A2, TIMP3, CXCL12, MLF2, LTBP3, CD9, PLAU, CRISPLD2, C1D, TGFB2, ID3, FOSL2, SERPINH1, DNPEP, CXXC1, GADD45B, PDGFRA, DCN, SERPINE2, TNS1,
LPAR1, ANXA2, CCL2, EPAS1, FHL2, SERPINB8, WNT5A, CAV1, FSTL1, MYC, CXCL10, TIMP1, GSN, ADAM12, DUSP12, CNTN1, SMIM29, IER3, VIM, DUSP6, ADAMTS2, THY1, SOX9, HTRA1, HOOK1,
HMOX1, PXMP2, LGALS3, EGFR, C3, SULF1, EHD2, LMNA, ANXA3, OLFML2B, PLPP3, SERPINF1, KRT8, CELSR1, ITM2C, MICAL2, DHRS3, HSPG2, HSPB1, HHAT, MYLK, EDN1, ID2, TPM1, CAVIN1,
EPHA2, DAB2, FGFR1, BTG2, MRTFA, FBLN2, NID1, CSF1, PCDHB16, CCN4, ANPEP, GASK1B, IGFBP7, CSRP1, SULF2, IFITM3, NR4A1, ID1, TGFB3, FST, LRIG1, MAFB, ADM, MGLL, ITGA11,
RCN3, KRT18, FSCN1, ITGA5, SOCS3, RUNX1, CEBPD, MME, FLNC, NT5E, KLF6, SDC4, GADD45G, NELL2, PLAT, ADAMTS1, IL1R1, ANGPTL2, DPYSL2, SYNPO, PAPSS2, JUNB, MT2A, PTGS2, SLC2A1,
ERRFI1, SLC7A11, CPA4, SEMA3C, GJA1, STC2, S100A10, EGLN3, BASP1, PLAUR, ZFP36L1, IGF1, ASS1, CKB, CCND2, LGALS3BP, TM4SF1, SLC7A5, GPX3, SNAI2, DUSP5, RGS2, PKN1, GATD3, GPRC5A,
VEGFA, CSTB, RHOB, FBLN5, MGP, TNFAIP2, COLEC12, PLPPR3, S100A11, TAGLN2, ANGPTL4, LAMC2, PRRX1, COL18A1, AKAP12, ABCC3, MYH9, GPNMB, JAG1, PLK2, FLNB, DKK3, NNMT, GAS6, NUAK1,
CALD1, EFEMP1, KRT19, LTBP4, CD248, DUSP4, ADAM19, FKBP10, DPYSL3, CEBPB, HBEGF, TGFBR2, PDGFC, EMP3, NFIX, TIMP2, GBP2, PLXND1, EFNB2, ETS1, SDC1, ABCA1, CITED2, TGFB1I1, P4HA2,
CTHRC1, KRT7, ICAM1, CNN1, UNC5B, TNFRSF12A, PRNP, MXRA8, OSER1, SOX4, IGFBP6, AEBP1, BCL3, PGF, COL16A1, ANK1, NEDD9, NOTCH3, IRF1, KIT, CAPG, ACTN1, FLRT2, PALLD
